7-Acetoxy-4-methylcoumarin
Homo sapiens, DSigDB

Evidence: ChEMBL activity

Targets (1):
- GAA (alpha glucosidase): Potency 35481.3 nM
